Transcription factor: MEF2D (myocyte enhancer factor 2D)
Species: Homo sapiens
Database: ChEA3 tissue library, innate immunity
Content: genes co-expressed with the factor in samples of this tissue

Co-expressed genes (299):
POM121, PRRC2A, ATXN2L, HMGA1, SETD1A, LENG8, FBRS, ERF, KMT2B, TRIB1, OLIG2, SRRM2, SRCAP, HNRNPA1P49, PBX2, AL589743.1, MPZ, USP36, TRERF1, MAP2K7, ZBTB7A, NTSR1, AL365181.1, MT-ND1, RNF44,
SF1, KMT2D, BAG6, BRD2, FGFRL1, SAMD4B, CIC, MBD6, ERCC1, RP11-274B21.2, POM121C, BRD4, MTND2P28, CNOT3, CICP16, ISL2, EP400, DDX39B, PDPK2P, RP11-206L10.2, SZT2, AC141586.5, PPAN-P2RY11, TMC8, PLEKHM1P1,
SEC16A, PRAME, SETD1B, HIVEP3, PTPN7, RAVER1, MT-ND2, FAM229A, TGFB1, PPP6R1, RP11-384K6.6, SRRM5, FBRSL1, CCDC88C, KCND1, ALG1L13P, GP6, ARAP3, DUXAP9, SYVN1, HCFC1, BRPF1, PRR12, FBXL13, SF3B4,
RP11-299H22.3, MED12, FAM157A, GTF2IP12, SRP72, CTC-471F3.5, UBALD1, MT-CO2, GTF2IP20, ATP2A3, RP11-291L22.9, ABC13-47488600E17.1, LOXHD1, RPL28, MZF1, MTATP6P1, ARHGEF1, DAZAP1, DOT1L, CRTC2, ZNF384, PRMT2IP, SUMO2P17, TTLL3, SYF2P2,
RTN4RL2, PHF12, TATDN2P2, SLC12A6, PMS2P3, EGR1, SEMA3F, AC009065.1, CDH24, EP400P1, RAD23A, SPEN, RFX1, OR7E94P, SUPT6H, U2AF2, CICP14, AC021876.4, ATG2A, RP11-792A8.1, CARD8, MTCO3P29, CPSF7, KCTD13, PTP4A3,
MNT, GTF2IP13, CTB-75G16.1, POLR2J3, HNRNPA1P68, EP300, SH2B3, HNRNPUL1, FBXO46, KRI1, MT-ND4, BICRA, KHDC4, FAM193A, RP11-1007J8.1, SPDYE5, RP11-259G18.2, CAPN15, AC006116.20, SH3BP2, SPDYE6, RDH13, CMTM1, KCNC3, PER2,
MBD1, LY6G5B, SLC20A1, RPL32P3, RP11-96J15.1, CLDN15, PVRIG2P, SRRT, RPL37, OR7E7P, DOCK5, CHERP, SRPRA, TMEM158, PPRC1, LRCH4, CREBBP, DUSP7, ARMH1, S1PR3, R3HDM1, MCTP2, KDM5C, NFIC, SATB2,
SF3A2, RUNX2, GIGYF1, ACIN1, SNRPA, RRN3P2, SYNJ2, FBXO41, SLC7A6, INO80B, INTS6L, TSSK4, CEP85, ADGB, UBE2V1, ADM2, UBAP2L, PRDM15, ZNF628, AKNA, GSK3A, CCDC163, SF3A1, FOXP4, RARA,
NBEAL1, ATF6B, AC073135.3, RPL23A, RPS11, ATF4, LA16C-431H6.6, GATAD2A, PABIR2, NFATC2IP, KLF10, ADGRG3, HDGF, REXO1, SLC9A1, CREB3L2, MT-CO1, SMG1P7, RASAL3, DCAF8L2, DNHD1, RP11-274B21.4, CCNK, NUP210, FRG2FP,
RPS17, RARG, AGAP6, AVPR2, KDM6B, SERTAD2, ADM5, REPS1, TUT7, PROSER3, TMEM201, PDP2, CCDC57, NFATC3, JSRP1, PABPC1L, PSD4, SNAPC4, NPIPB5, RP11-317B3.2, RPS2, RP11-299H22.4, MTCO1P28, ZMYND8, CHAF1A,
XRCC1, CFAP58, MAPK8IP3, PRR14, ZYX, PRRC2C, SPDYE16, SCMH1, CDHR5, RAC2, MT-ATP6, TRMT6, KRR1, CSNK1G2, INAVA, DNAH1, CBARP, CASS4, QTGAL, GPATCH8, KLF3P1, JARID2, SP2, RCOR1, RPL37A,
QRICH1, UBALD2, KDM2A, DBF4B, PABPN1, FCHO1, UBAP2, RBM26, LTB4R2, SETDB1, SRF, LDLRAD2, PRKCB, FOXJ3, TRIB3, MT-CO3, ANKRD18DP, GATAD2B, PPIP5K1, SP1, B4GALT3, AP3D1, IRGQ, RP11-488L18.4
